Set: ULBP3
Species: Homo sapiens
Database: Enrichr library BioPlex 2017
Set type: proteins that physically interact with the named protein or belong to its complex
Resource: http://bioplex.hms.harvard.edu/

Genes (18):
CCNL2, CD1B, CDC50B, CEACAM21, DUSP22, FCGR1A, FCGRT, GINM1, GJB7, HLA-DPA1, IL13RA2, IL27RA, PVR, RAET1E, SLC39A12, SLC39A5, TNFSF8, ULBP1
